mmu-miR-22-5p
Mus musculus, RegNetwork

Targets (23):
Ankhd1 Arhgef2 Bin1 Ccar2 Cd200r1 Cltc Csnk1e Eef1a1 Gjc1 Gpbp1 Ints8 Lzts2 Mll2 Nap1l5 Neurog1 Rbm27 Sgms1 Tmcc1 Trp53bp2 Txn2 Wdr26 Zbtb20 Zfr
